ethanol dehydrogenase (NAD+) activity
Schizosaccharomyces pombe, Gene Ontology annotations

Catalysis of the reaction: ethanol + NAD+ = acetaldehyde + NADH + H+.

Identifier: GO:0120542
Parent terms: is a alcohol dehydrogenase (NAD+) activity
Aspect: molecular function
Evidence codes: EXP inferred from experiment; IDA direct assay; IEA electronic annotation; IMP mutant phenotype

Genes annotated directly (2):
- adh1 (alcohol dehydrogenase Adh1): enables, IMP PMID:15040954; EXP PMID:3546317; IEA
- adh4 (alcohol dehydrogenase Adh4): enables, IMP PMID:15040954; IDA PMID:16999687; IEA
